# Inositol Phosphate Metabolism

Organism: Homo sapiens
Source: SMPDB, Enrichment Map gene sets

Genes (11):
CELE_F30A10.3 CELE_Y92H12BL.5 F46F11.1 gpap-1 inos-1 inpp-4b ipmk-1 ippk-1 lfe-2 ttx-7 unc-26

Identifier: SMP0087496
